# tRNA export from nucleus (GO:0006409)

Organism: Homo sapiens
Source: miEAA, GO Annotations indirect mature

microRNAs (64):
hsa-miR-449b-3p, hsa-miR-6821-3p, hsa-miR-1277-5p, hsa-miR-335-3p, hsa-miR-6790-3p, hsa-let-7e-5p, hsa-miR-92a-3p, hsa-miR-342-3p, hsa-miR-377-5p, hsa-miR-212-5p, hsa-miR-6878-3p, hsa-miR-106b-3p, hsa-miR-4689, hsa-miR-3163, hsa-miR-548l, hsa-miR-3150b-3p, hsa-miR-378a-5p, hsa-miR-640, hsa-miR-410-3p, hsa-miR-4784, hsa-miR-193b-3p, hsa-miR-1224-5p, hsa-miR-140-3p, hsa-miR-4433b-3p, hsa-miR-1245a,
hsa-miR-190a-3p, hsa-miR-5007-3p, hsa-miR-150-5p, hsa-miR-4650-5p, hsa-miR-6835-3p, hsa-miR-4312, hsa-miR-627-3p, hsa-miR-4422, hsa-miR-6086, hsa-miR-1199-5p, hsa-miR-1252-3p, hsa-miR-6858-5p, hsa-miR-548n, hsa-miR-6782-3p, hsa-miR-3142, hsa-miR-655-5p, hsa-miR-16-5p, hsa-miR-6744-3p, hsa-miR-205-5p, hsa-miR-6751-3p, hsa-miR-141-3p, hsa-miR-3915, hsa-miR-1245b-5p, hsa-miR-6513-3p, hsa-miR-186-3p,
hsa-miR-200a-3p, hsa-miR-6083, hsa-miR-18a-3p, hsa-miR-9-3p, hsa-miR-8079, hsa-let-7b-5p, hsa-miR-5011-5p, hsa-miR-1294, hsa-miR-1-3p, hsa-miR-6807-5p, hsa-miR-4724-3p, hsa-miR-4757-5p, hsa-miR-6778-3p, hsa-miR-30a-5p
